Phenotype: abnormal portal triad morphology
Species: Mus musculus
Database: Mouse Genome Informatics, Mammalian Phenotype annotations of single-gene genotypes
Description: any structural anomaly of the three vessels of the portal lobule including the bile duct, a terminal branch of the hepatic artery and portal vein, and may also include a lymphatic vessel
Identifier: MP:0008993
Parent terms: is a abnormal portal lobule morphology
Child terms with annotated genes: abnormal interlobular bile duct morphology (1)

Genes whose perturbation gives this phenotype (5):
- Mpv17 (MpV17 mitochondrial inner membrane protein): Mpv17/Mpv17 PMID:18818194
- Bicc1 (BicC family RNA binding protein 1): Bicc1<jcpk>/Bicc1<jcpk> PMID:8887273; Bicc1<jcpk>/Bicc1<jcpk-bpk> PMID:8887273
- Bcs1l (BCS1 homolog, ubiquinol-cytochrome c reductase complex chaperone): Bcs1l<tm1.1Levp>/Bcs1l<tm1.1Levp> PMID:28424480
- Abcb4 (ATP-binding cassette, sub-family B member 4): Abcb4<tm1Bor>/Abcb4<tm1Bor> PMID:7977654
- Aldob (aldolase B, fructose-bisphosphate): Aldob<tm1(KOMP)Vlcg>/Aldob<tm1(KOMP)Vlcg> PMID:25637246

Further genes annotated to more specific terms (1):
- Lztfl1 (leucine zipper transcription factor-like 1)
